mitotic nuclear membrane reassembly
Canis lupus familiaris, Gene Ontology annotations

The mitotic cell cycle process involving ESCRTIII that results in reformation of the nuclear envelope after mitotic nuclear division. In organisms undergoing closed mitosis this involves resealing or 'repair' of the nuclear envelope in the nuclear bridge.

Identifier: GO:0007084
Parent terms: is a nuclear membrane reassembly; is a mitotic nuclear membrane organization
Aspect: biological process
Evidence codes: IBA biological aspect of ancestor; IEA electronic annotation

Genes annotated directly (3):
- BANF1 (barrier to autointegration nuclear assembly factor 1): involved in, IEA
- ANKLE2 (ankyrin repeat and LEM domain containing 2): involved in, IBA; IEA
- REEP3 (receptor accessory protein 3): involved in, IEA
